Transcription factor: ZNF286A (zinc finger protein 286A)
Species: Homo sapiens
Database: ChEA3 tissue library, retina
Content: genes co-expressed with the factor in samples of this tissue

Co-expressed genes (300):
MIB1, SMAD4, THOC1, NOL4, TCF12, ZNF532, MBTD1, ATAD5, ZNF207, ZNF397, IGF2BP1, SMCHD1, LIG3, IREB2, UBE2Q2P2, SRSF1, CCP110, ZKSCAN2, POLI, RPAIN, ZNF738, SMARCE1, RP11-835E18.4, MYEF2, KIAA0753,
GOLGA6L9, ZNF833P, TP53BP1, MEX3B, YPEL1, ZSCAN2, NCBP3, MTMR4, ZSCAN29, CBX1, ZNF559-ZNF177, PPM1D, ZNF594, CEP95, CENPV, PAFAH1B1, TAOK1, NUDT21, ZNF781, RP11-382A20.3, GABPB1, SPAG9, WSB1, RNF138, ZNF887P,
INSM1, PBRM1, RBM25, LRRC37B, ARK2C, DDX52, DDX5, RTTN, PIAS1, PAXBP1, ZNF69, ZNF260, PRPF39, SUZ12P1, ADAMTS18, ZNF708, SETD6, MEX3C, POLG2, SUMO2, LUC7L3, TCERG1, ZNF154, LDLRAD3, CTC-325H20.7,
PARP6, HDAC2, MKS1, MSL1, GDPD1, PPP4R3A, CDK5R1, ZNF730, CTDSPL2, CCNJ, RELCH, LRRC37A4P, TMEM132E, H3-3A, HAUS1, DCC, ZNF559, USP3, RFX7, ZNF682, DCTN5, KLHL23, ELP2, MYH10, GOLGA2P7,
SEMA6D, CDH2, SKA2, USP49, HIC2, ICE2, TMEM170A, PCNX4, RP11-15H20.8, SINHCAF, SRSF2, RP11-420K14.6, ZNF551, LUC7L, CEP170, COIL, PRP4K, ZFP30, ZNF558, UHRF2, KIAA0408, CHRNB4, SRSF10, ZNF146, ZIC3,
SNAPC3, CCAR1, ZNF846, MMD, RP11-437B10.1, GSE1, LBR, CNOT6, SIRT1, ASXL3, NUDT11, TMEM97, ZNF266, RAX, RBMX, ZNF711, CCNT2, SPAST, HNRNPDL, CH17-258A22.4, RBM8A, HNRNPA3, DCAF7, ULK2, EZH2,
FBXO11, DHX9, ZSCAN9, SCML2, MSI2, DNMT3B, NFYA, JPT1, ZCCHC18, NSD3, SUPT20H, VEZF1, TMEM121B, DPY19L3, CD24, HEATR6, CDH20, GOLGA6L4, ARGLU1, ERI2, DCX, RP11-420K14.2, VASH2, UBXN7, ILF3,
SMARCAD1, MIS12, ZFP90, SOCS6, MTF2, DACH1, PDE7A, AADAT, NOL11, SRSF11, CCDC112, C17orf75, TARBP1, OLIG2, SARM1, TET3, FAN1, STMN1, ZNF43, SFPQ, TTC3, TBC1D16, IPO9, ZC3H11A, RRN3P1,
NPEPPS, TCAF1, CELF1, FAM13B, NINL, ZNF778, RBM41, RP11-315D16.2, PARD6G, RP11-152F13.13, SMIM17, CARD8, MEX3A, NAA16, DHX36, MLLT10, TGFBR1, ONECUT2, HNRNPU, ZSCAN12, ZNF443, PNN, CBX2, SESTD1, PIK3C3,
FAM117B, DDX39B, NREP, ZFP1, KDM1A, BICD1, ANKRD10, UBE2Q2P6, SLC4A8, LMNB1, MAT2A, SETD5, TDG, PGBD1, SLC7A3, PUM2, ZNF84, GOLGA8A, NCBP2, RP11-115N12.1, GNG4, USP43, UBTD2, IGDCC3, HNRNPK,
RBPJ, RBBP6, TIAL1, RBFA, FNBP1L, GOLGA2P10, ZIK1, SOS2, ZC3H14, CASC3, DMTF1, MSANTD3-TMEFF1, KHDRBS1, BRD7, GSK3B, PYGO1, TDP1, FUBP1, TMEM169, ZNF714, RP11-420K14.3, RAB11FIP1P1, DDX42, LYSMD4, PNISR,
HMGB1, SRSF3, RNMT, HNRNPH1, ZNF232, XPR1, TRA2A, EXOC5, HNRNPA1, PIGL, WDR48, PARP16, TMSB15B, RCN2, WASF1, CCDC14, GREB1, RP11-266L9.6, U2SURP, UPF3A, TRIM24, SLC25A36, TIA1, RBBP4, TARDBP
